Organism: Candida tropicalis MYA-3404
Source: Gene Ontology annotations
Aspect: biological process
Evidence codes: IEA electronic annotation

Genes annotated directly (1):
- CRG1 (Crg1p): acts upstream of or within, IEA

GO term: intracellular sphingolipid homeostasis
A homeostatic process involved in the maintenance of a steady state level of sphingolipids within a cell.
Identifier: GO:0090156
Synonyms: cellular sphingolipid homeostasis
Parent terms: is a intracellular chemical homeostasis; is a lipid homeostasis
